# RISC complex assembly (GO:0070922)

Organism: Mus musculus
Source: miEAA, GO Annotations indirect mature

microRNAs (40):
- mmu-miR-20a-5p
- mmu-miR-149-5p
- mmu-miR-1955-3p
- mmu-miR-106a-5p
- mmu-miR-20b-5p
- mmu-miR-93-5p
- mmu-miR-466q
- mmu-miR-124-5p
- mmu-miR-3095-3p
- mmu-miR-9-5p
- mmu-miR-672-5p
- mmu-miR-1a-3p
- mmu-miR-1197-3p
- mmu-miR-106b-5p
- mmu-miR-677-5p
- mmu-miR-544-5p
- mmu-miR-297a-5p
- mmu-miR-541-5p
- mmu-miR-15a-5p
- mmu-miR-5126
- mmu-miR-3085-3p
- mmu-miR-3473b
- mmu-miR-136-5p
- mmu-miR-542-3p
- mmu-miR-30e-5p
- mmu-miR-3083-5p
- mmu-miR-669b-5p
- mmu-let-7b-5p
- mmu-miR-206-3p
- mmu-miR-181a-5p
- mmu-miR-3064-5p
- mmu-miR-802-5p
- mmu-miR-362-5p
- mmu-miR-340-5p
- mmu-miR-34b-5p
- mmu-miR-3057-3p
- mmu-miR-223-3p
- mmu-miR-17-5p
- mmu-miR-1264-3p
- mmu-miR-5101
